Gene set: chmp4a
Organism: Homo sapiens
Source: Harmonizome dataset GeneRIF Biological Term Annotations
Set type: biological term
Association: gene-biological term associations from literature-supported statements describing functions of genes
Measurement: association by literature curation
charged multivesicular body protein 4A. CHMP4A belongs to the chromatin-modifying protein/charged multivesicular body protein (CHMP) family. These proteins are components of ESCRT-III (endosomal sorting complex required for transport III), a complex involved in degradation of surface receptor proteins and formation of endocytic multivesicular bodies (MVBs). Some CHMPs have both nuclear and cytoplasmic/vesicular distributions, and one such CHMP, CHMP1A (MIM 164010), is required for both MVB formation and regulation of cell cycle progression (Tsang et al., 2006 [PubMed 16730941]).[supplied by OMIM, Mar 2008] (NCBI Entrez Gene Database, 29082)

Genes (3):
CHMP4A, CHMP4B, HIF1A
